Organism: Homo sapiens
Source: GenCC gene-disease validity submissions

Genes (1):
- MSX2 (msh homeobox 2): moderate (autosomal dominant, Ambry Genetics); definitive (autosomal dominant, ClinGen) PMID:7597092 PMID:8106171; strong (autosomal dominant, Labcorp Genetics (formerly Invitae)) PMID:7597092 PMID:8106171; supportive (autosomal dominant, Orphanet) PMID:23918290 PMID:23949913; 2 more

Disease: craniosynostosis 2
Identifier: MONDO:0011481
